Sodium Ion Transmembrane Transport (GO:0035725)
Homo sapiens, Enrichr library GO Biological Process 2026

Set type: genes annotated to a Gene Ontology biological process
Resource: http://www.geneontology.org/

Genes (100):
- ANO6 (anoctamin 6)
- ASIC1 (acid sensing ion channel subunit 1)
- ASIC2 (acid sensing ion channel subunit 2)
- ASIC3 (acid sensing ion channel subunit 3)
- ASIC4 (acid sensing ion channel subunit family member 4)
- ASIC5 (acid sensing ion channel subunit family member 5)
- ATP12A (ATPase H+/K+ transporting non-gastric alpha2 subunit)
- ATP1A1 (ATPase Na+/K+ transporting subunit alpha 1)
- ATP1A2 (ATPase Na+/K+ transporting subunit alpha 2)
- ATP1A3 (ATPase Na+/K+ transporting subunit alpha 3)
- ATP1A4 (ATPase Na+/K+ transporting subunit alpha 4)
- ATP1B1 (ATPase Na+/K+ transporting subunit beta 1)
- ATP1B2 (ATPase Na+/K+ transporting subunit beta 2)
- ATP1B3 (ATPase Na+/K+ transporting subunit beta 3)
- ATP4A (ATPase H+/K+ transporting subunit alpha)
- ATP4B (ATPase H+/K+ transporting subunit beta)
- FXYD1 (FXYD domain containing ion transport regulator 1)
- FXYD2 (FXYD domain containing ion transport regulator 2)
- FXYD3 (FXYD domain containing ion transport regulator 3)
- FXYD4 (FXYD domain containing ion transport regulator 4)
- FXYD5 (FXYD domain containing ion transport regulator 5)
- FXYD6 (FXYD domain containing ion transport regulator 6)
- FXYD7 (FXYD domain containing ion transport regulator 7)
- GRIN1 (glutamate ionotropic receptor NMDA type subunit 1)
- GRIN2A (glutamate ionotropic receptor NMDA type subunit 2A)
- HCN1 (hyperpolarization activated cyclic nucleotide gated potassium channel 1)
- HCN2 (hyperpolarization activated cyclic nucleotide gated potassium and sodium channel 2)
- HCN3 (hyperpolarization activated cyclic nucleotide gated potassium channel 3)
- HCN4 (hyperpolarization activated cyclic nucleotide gated potassium channel 4)
- KCNK1 (potassium two pore domain channel subfamily K member 1)
- NALCN (sodium leak channel, non-selective)
- NALF1 (NALCN channel auxiliary factor 1)
- PKD2 (polycystin 2, transient receptor potential cation channel)
- PKD2L1 (polycystin 2 like 1, transient receptor potential cation channel)
- SCN10A (sodium voltage-gated channel alpha subunit 10)
- SCN11A (sodium voltage-gated channel alpha subunit 11)
- SCN1A (sodium voltage-gated channel alpha subunit 1)
- SCN1B (sodium voltage-gated channel beta subunit 1)
- SCN2A (sodium voltage-gated channel alpha subunit 2)
- SCN3A (sodium voltage-gated channel alpha subunit 3)
- SCN3B (sodium voltage-gated channel beta subunit 3)
- SCN4A (sodium voltage-gated channel alpha subunit 4)
- SCN4B (sodium voltage-gated channel beta subunit 4)
- SCN5A (sodium voltage-gated channel alpha subunit 5)
- SCN7A (sodium voltage-gated channel alpha subunit 7)
- SCN8A (sodium voltage-gated channel alpha subunit 8)
- SCN9A (sodium voltage-gated channel alpha subunit 9)
- SCNN1A (sodium channel epithelial 1 subunit alpha)
- SCNN1B (sodium channel epithelial 1 subunit beta)
- SCNN1D (sodium channel epithelial 1 subunit delta)
- SCNN1G (sodium channel epithelial 1 subunit gamma)
- SLC12A1 (solute carrier family 12 member 1)
- SLC12A2 (solute carrier family 12 member 2)
- SLC12A3 (solute carrier family 12 member 3)
- SLC24A1 (solute carrier family 24 member 1)
- SLC24A2 (solute carrier family 24 member 2)
- SLC24A3 (solute carrier family 24 member 3)
- SLC24A4 (solute carrier family 24 member 4)
- SLC4A4 (solute carrier family 4 member 4)
- SLC4A8 (solute carrier family 4 member 8)
- SLC4A9 (solute carrier family 4 member 9)
- SLC5A1 (solute carrier family 5 member 1)
- SLC5A2 (solute carrier family 5 member 2)
- SLC6A1 (solute carrier family 6 member 1)
- SLC6A11 (solute carrier family 6 member 11)
- SLC6A12 (solute carrier family 6 member 12)
- SLC6A13 (solute carrier family 6 member 13)
- SLC6A14 (solute carrier family 6 member 14)
- SLC6A15 (solute carrier family 6 member 15)
- SLC6A16 (solute carrier family 6 member 16)
- SLC6A17 (solute carrier family 6 member 17)
- SLC6A18 (solute carrier family 6 member 18)
- SLC6A19 (solute carrier family 6 member 19)
- SLC6A2 (solute carrier family 6 member 2)
- SLC6A20 (solute carrier family 6 member 20)
- SLC6A3 (solute carrier family 6 member 3)
- SLC6A4 (solute carrier family 6 member 4)
- SLC6A5 (solute carrier family 6 member 5)
- SLC6A6 (solute carrier family 6 member 6)
- SLC6A7 (solute carrier family 6 member 7)
- SLC6A8 (solute carrier family 6 member 8)
- SLC6A9 (solute carrier family 6 member 9)
- SLC8A1 (solute carrier family 8 member A1)
- SLC8A2 (solute carrier family 8 member A2)
- SLC8A3 (solute carrier family 8 member A3)
- SLC9A1 (solute carrier family 9 member A1)
- SLC9A2 (solute carrier family 9 member A2)
- SLC9A3 (solute carrier family 9 member A3)
- SLC9A4 (solute carrier family 9 member A4)
- SLC9A5 (solute carrier family 9 member A5)
- SLC9A6 (solute carrier family 9 member A6)
- SLC9A7 (solute carrier family 9 member A7)
- SLC9A8 (solute carrier family 9 member A8)
- SLC9A9 (solute carrier family 9 member A9)
- SLC9C1 (solute carrier family 9 member C1)
- SLC9C2 (solute carrier family 9 member C2 (putative))
- TPCN2 (two pore segment channel 2)
- TRPM4 (transient receptor potential cation channel subfamily M member 4)
- UNC79 (unc-79 subunit of NALCN channel complex)
- UNC80 (unc-80 subunit of NALCN channel complex)
